GO0003995 acyl coa dehydrogenase activity
Homo sapiens, miEAA, miRWalk GO mature

microRNAs (14):
- hsa-let-7a-5p
- hsa-miR-1-3p
- hsa-miR-124-3p
- hsa-miR-128-3p
- hsa-miR-192-5p
- hsa-miR-215-5p
- hsa-miR-26b-5p
- hsa-miR-31-3p
- hsa-miR-484
- hsa-miR-615-3p
- hsa-miR-9-5p
- hsa-miR-92a-3p
- hsa-miR-92b-5p
- hsa-miR-98-5p
